Organism: Homo sapiens
Source: Enrichr library Cancer Cell Line Encyclopedia
Set type: genes highly expressed in a cancer cell line relative to other lines
Resource: https://portals.broadinstitute.org/ccle/home

Genes (568):
RASGEF1B, P2RY4, CRIPAK, KCNH3, TPSD1, HIVEP3, RGS14, CNIH2, LPL, KLF15, PRR30, TNR, LHX5, GRIP2, LOC100507066, MESP2, LINC03040, ASB11, GJD4, LHFPL1, AHI1-DT, PNLDC1, KIR2DS4, LINC00523, KRT74,
TGM4, GGTA1P, LINC00955, RIMKLA, BICDL1, SERPINI1, HSDL1, PLXNA2, LMO4, CNTD1, SIGLEC1, C15orf62, RHBG, C22orf31, CDKN1C, LOC100505880, CNPY1, CCNP, SMYD3, GJB1, ZAP70, KCNJ5, TEX38, TSPEAR, FGF1,
LOC285205, LINC01549, TRPM5, PLK5, BRME1, PYROXD2, FGF17, SMOC2, SLC18A1, HES5, LOC254099, PSEN2, TRMT9B, CST4, AK8, PPP1R3F, LOC100652972, TBX1, ALDH1A2, SPTBN4, CCDC158, MLN, CPLX2, ESPN, CST2,
AQP1, IFNK, ANGPT4, DISP3, KDM7A, CABP4, AVPR1A, LOC100131096, NPHP4, TRAPPC9, FREM1, XK, GARIN3, IL17C, CYP17A1, L1TD1, PCDH12, ISM1, NOTCH4, LOC146513, CRTC1, SOX30, BLK, SIT1, CTLA4,
KIF26B, SPOCK2, LOC100128374, NOXO1, CTCFL, SYP, KRTAP9-9, PROX1, FGL2, PCBP3, LRRC27, LOC113230, HAR1A, PARD6A, DYNLL2, SCGB3A1, FASLG, H19, C16orf78, GPR153, COLEC11, PSPN, MVB12B, CLCN4, SLC24A3,
LOC388780, ADAMTSL2, LOC100128071, FOXP3, USP20, TMEM151A, CHRM3, SNORC, FGF19, PCCA, ZNF366, NEU4, DLX3, SPATA42, FAM178B, TOGARAM2, LOC100505832, CACNA1S, ABCB1, AP3B2, KLHL35, LOC100506521, CRYGA, MADCAM1, MSX1,
IGSF9B, SERGEF, LOC100287216, DLGAP1, RAB6A, GLT1D1, LGALS8-AS1, DNAH7, LOC100652999, TRIM54, TDRD5, CHRNB4, SUSD6, XKR6, PLB1, UCK2, CST1, KCNIP3, PTPRN2, FZD10-AS1, LOXHD1, SKAP1, VGLL4, LOC732275, CYP3A4,
SBSPON, HUNK, SLCO3A1, TREX2, TMEM163, UBXN10, ZBTB20-AS1, CYP1A1, SPATA12, STARD3, TAFA5, PNPLA7, GPR21, LGALS13, OBSCN, LTK, CCL25, TMEM207, LOC285375, LGI2, CCDC30, TMEM74B, OMP, TRDC, IGSF8,
MYT1, KIF21B, ADAMTS18, NOTCH1, CAMK2N2, ZNF804B, FAM90A1, TNFRSF18, ABCA4, ADRA2C, C2orf81, CHRND, GRM8, LMF1, GPR155, KRT77, GGA1, GABRD, ADAMTS16, EMX1, VGF, LOC100509205, MYLK2, SKP1, LRRIQ3,
KIR2DL3, ALDH4A1, AATF, LOC100505933, MRGPRG-AS1, ADAMTS13, LRRC75A, NSMCE3, ABHD1, DBH, CD226, TAS2R39, VDAC3, LOC100130815, PCSK1, GPR55, ARSG, ABCA17P, EPHB6, GJC2, TBX10, CORO2B, LOC100507675, SPEM2, LOC100506838,
ENTREP2, TSSK6, KIAA0040, PDE2A, FASN, BARHL1, KLKB1, LOC100506289, SORBS1, CRYBB3, HSPA12A, ALPI, TCP11, LRRC66, USP35, SPTBN5, LOC100133461, HMCN2, PNMT, LINC00293, MIP, SAXO4, LOC100506388, CA6, TMEM61,
LOC100652980, SP5, ASPRV1, CALML5, BAIAP3, CCDC87, FZD10, FAM30A, VIP, LINC02873, ENTPD2, TSPAN32, LOC100133039, CELA2B, SPACA9, KIAA1549, LRRC3, CRYBA2, SARDH, GRM1, OR2B2, IL17RD, CLRN1, PTPRN, GLS2,
LOC286184, LOC100652931, TLR4, RGS11, HOXC5, ITIH1, AXIN2, CFAP100, LOC100652874, CD5, LOC441666, FZD8, FGF9, ZNF683, TSNARE1, UBQLN3, ABHD6, SEC14L4, MUCL1, RIBC2, CACNA1F, PRKACG, RBM33, CALML3, MAEL,
LOC439949, GABRB2, LOC728095, IL27, NKD1, FGF16, LOC100505877, SOHLH1, SCYL3, TMPRSS12, LOC100506798, LOC100505572, KANK4, LOC100505986, GRIN1, LOC100147773, ANKRD18A, LOC100505500, LOC100506286, EPS8L3, LOC100329135, ENTREP1, CPLX3, GRIP1, DPEP1,
TBC1D17, LINC00466, MFSD2A, EGR2, GALNT8, ALLC, NPM2, TLDC2, TRAV8-1, CATSPERD, LOC283404, DYRK1B, YJEFN3, RPL3L, LOC100506546, IL23A, LINC00208, HSD17B1, SPATA8, LOC401068, LOC441204, COMP, DLX4, ENPP3, LYZL6,
WNT4, SPMIP6, LOC51145, WFS1, OSBPL5, NAV2-AS4, ZC2HC1B, REEP2, SUN5, ATP6V0A4, KLHL25, GABRA1, KSR2, ADAMTS8, ALX4, DNAH10, LOC100505484, CT62, HLCS, FLJ32154, NTNG2, PPP1R36, CPO, LOC100505666, IL17A,
FCGBP, RNF215, RGS12, CHRM4, LOC100507065, LOC100129463, TAS2R50, ICOS, MAOB, CCER1, GOLT1A, DKFZp451B082, PRSS54, MYL10, FLJ37035, ABLIM2, KIR3DL1, EEPD1, PROKR2, LOC100652952, DKK4, LOC100506571, CHRNA4, FGD5, CHADL,
PNLIPRP1, IGHV1-46, OSBP2, B3GAT1, CPNE9, ANKRD23, CRYAA, GPR61, LOC401431, LOC286359, NOTUM, TACR2, RASGEF1C, LOC100134229, LRIT1, PROX2, CALHM1, TH, MTURN, CACHD1, LOC100652954, ASCL2, ESRRG, KCNT1, OXGR1,
LOC100506504, ABCD1, ZBTB7C, CCR10, CHRNB2, KLK1, PDCD1, LOC100506195, LSAMP, R3HDML, SLC9C2, LOC646903, TDRKH, LOC145845, ZNF205-AS1, DGKQ, KCNQ1DN, TET2, TMPRSS6, ABRA, LOC100507218, HAPLN2, SLC22A8, CYP3A7, APCDD1,
GNG13, AK7, SCGB1D2, LOC100507160, DAOA, ADGRB1, DNAH9, ILDR2, LINGO1, CARMIL3, MUM1, STRA6, LOC100190938, SLC7A4, LINC01512, ACOXL, LOC100507114, MSRB2, DNALI1, LOC643201, TCAP, SPACA1, APBA2, CALHM3, CMKLR1,
DMRT2, RUNDC3A, SLC4A8, SRARP, LMO1, GALR3, MBD3L1, SLC5A8, ANGPTL6, TNFRSF4, RAB42, UCN3, LOC151121, PPP1R1B, LRRC10B, SMYD2, GRAP, BEAN1, ITPKA, HGFAC, LOC100129722, LOC654780, SYNGAP1, KIR2DL1, SAXO5,
FAM3B, TCF7, RGL3, LOC284661, CCBE1, CNOT6, VWA5B2, GZMA, LOC400620, TMEM204, GAL3ST1, PTCHD4, KRT86, LAT, CARNS1, LOC285627, CYP21A2, KIR3DL2, SYNDIG1L, TRIM46, LY6G6D, MROH2A, ACSL6, GOLIM4, PAH,
SEMA4C, ARHGDIG, LOC641365, PLCH2, DIS3L2, RASGRF1, LCE1B, ASPSCR1, FBXO15, MTNR1A, GALNTL5, ASB10, DUSP15, ADAD2, LOC100506858, LOC401324, SEZ6, AGRP

Set: DU4475 BREAST
